Endothelial cell, Blood vessel, Glioblastoma
Mus musculus, CellMarker 2.0

Cell Ontology: CL:0000115
Papers: Identification of diverse tumor endothelial cell populations in malignant glioma. Neuro-oncology 2020 (PMID 33367832)
Tissue: Blood vessel
Condition: Glioblastoma

Marker genes (3):
- Cldn5 (claudin 5): experiment (PMID 33367832)
- Flt1 (FMS-like tyrosine kinase 1): experiment (PMID 33367832)
- Slc2a1 (solute carrier family 2 (facilitated glucose transporter), member 1): reported as Glut1; experiment (PMID 33367832)
